# UTP:glucose-1-phosphate uridylyltransferase activity

Organism: Dictyostelium discoideum
Source: Gene Ontology annotations
Aspect: molecular function
Evidence codes: IBA biological aspect of ancestor; IDA direct assay; IEA electronic annotation; IMP mutant phenotype

Catalysis of the reaction: alpha-D-glucose 1-phosphate + UTP = diphosphate + UDP-D-glucose.

Genes annotated directly (2):
- ugpB (UDP-glucose pyrophosphorylase 2): enables, IDA PMID:6067273; IEA; IBA
- uppA (UDP-glucose pyrophosphorylase): enables, IMP PMID:12060658; IDA PMID:6067273; IMP PMID:944665; IEA; 1 more

Identifier: GO:0003983
Parent terms: is a UTP-monosaccharide-1-phosphate uridylyltransferase activity
